Organism: Mus musculus
Source: CellMarker 2.0
Tissue: Bone marrow
Condition: normal

Marker genes (14):
- Snca (synuclein, alpha): single-cell sequencing (PMID 27365425)
- Ly6a (lymphocyte antigen 6 family member A): reported as Sca-1; single-cell sequencing (PMID 28584094)
- Paqr9 (progestin and adipoQ receptor family member IX): single-cell sequencing (PMID 27365425)
- Lin: single-cell sequencing (PMID 28584094)
- Sptb (spectrin beta, erythrocytic): single-cell sequencing (PMID 27365425)
- Kit (Kit proto-oncogene receptor tyrosine kinase): single-cell sequencing (PMID 28584094)
- Hba-a1 (hemoglobin alpha, adult chain 1): single-cell sequencing (PMID 27365425)
- Pklr (pyruvate kinase liver and red blood cell): single-cell sequencing (PMID 27365425)
- Cd34 (CD34 antigen): single-cell sequencing (PMID 28584094)
- Abcg4 (ATP binding cassette subfamily G member 4): single-cell sequencing (PMID 27365425)
- Smim1 (small integral membrane protein 1): single-cell sequencing (PMID 27365425)
- Add2 (adducin 2): single-cell sequencing (PMID 27365425)
- Col5a1 (collagen, type V, alpha 1): single-cell sequencing (PMID 27365425)
- Prss50 (serine protease 50): single-cell sequencing (PMID 27365425)

Cell type: Megakaryocyte-erythroid progenitor, Bone marrow
Cell Ontology: CL:0000050
Papers: A single-cell resolution map of mouse hematopoietic stem and progenitor cell differentiation. Blood 2016 (PMID 27365425) | Reconstructing blood stem cell regulatory network models from single-cell molecular profiles. Proceedings of the National Academy of Sciences of the United States of America 2017 (PMID 28584094)
